PRDM8 (PR/SET domain 8)
Homo sapiens, ChEA3 tissue library, endocrine glands

Content: genes co-expressed with the factor in samples of this tissue

Co-expressed genes (299):
KITLG ITGA5 FEM1C UBA6 GABRQ HS3ST3A1 SEMA3C PTPRR MAGEA3 FOXD1 TRPC4 TUBB3 HIF1A MAPK6 KCTD5 ULBP2 PLAUR PMAIP1 ADORA2B RP11-59E19.3 POLR3D SERPINE2 MID1 CNTNAP1 RPSAP52
CLDND1 ENTPD7 AC002075.3 TNFSF9 PAQR3 B3GNT5 AGPAT4 CCDC136 CLIC4 ANO3 MEX3B BAGE2 TRIM9 COX6A1P2 TMED7-TICAM2 PCDH10 EPHA5 SLFNL1 CDK5R1 RNF175 LRP12 MAPK6P3 NAP1L4P1 CCDC18 FBXO32
FTH1P15 CHD1 TOR1B CCL26 RP11-235P11.1 URB2 RP11-156P1.2 MAGEA2 SLC4A7 ATP2B1 ELL2 MAD2L2 CTD-2583A14.10 LRTM3 RIMBP3C ZSCAN20 ADAM20P3 CCDC112 USP36 TRIML1 TNC PALM2AKAP2 PAICSP1 DYRK3 ZNF670
LPXN MAGEB2 TLCD3A RPL41P2 RELT CSAG2 CSF2 CBX5P1 PCSK1 AK4 ZNF823 BAZ1A GNA13 HNRNPA3P9 RAB3B MAFG OSBPL8 UBTD2 EMC1 MAK16 STX1A RP5-1049G16.4 TAF4B KHDRBS3 MCTP1
TPBG LCORL SMCR8 ZNF695 MAGEC2 SETP6 COQ10BP2 ZNF281 PTGER2 RAB8B CD70 ZNF280A MIER1 OTOGL AC093616.4 ETF1 ITPRIP KRT75 MC4R NAA11 MTND5P26 CTD-2102P23.1 RP11-18B3.2 NFIL3 PPP1R18
DOK5 RND3 RP11-529H22.1 HBS1L GPR3 AP1S2 RCOR1 ZNF805 FRMD6 SLC4A10 ARSJ ZNF143 RP11-575G13.2 ZBTB43 NGF H2BC17 CELF1 RBM48P1 PPP1R3C ZNF804A RLIM ANKRD50 CTBP2P8 NOL8P1 RP11-272L13.4
KIRREL1 CBL GNAT3 SDCBP MMP16 SEMA3A CDKN2AIP ADGRL4 TSC22D2 RALGAPA1P1 CTU1 ZBTB11 ZNF146 CXCL5 ULBP3 ZSWIM6 ELL NCAPG2 C4orf46 MIMS1 AC008522.1 CDK17 EREG VENTXP3 RASSF8
POU5F1P5 LAMP2 H2BC12L ZBTB6 RP11-447G11.1 ACSL4 RNGTTP1 RRAGC DPY19L1 EDIL3 CRYZP1 PYDC2 TMEM59L EIF3FP1 RBM15 GEM FERMT2 PTBP3 TRMT61A TICRR DUSP10 POTEM SYT1 ADNP2 GNG12
QSOX1 ZNF622 KLHL21 TFRC YARS1 GNL2 ERCC6L HNRNPA1P29 GAD2 ZNF878 P4HA1 CEP295NL E2F1 SRFBP1 YRDC GJC1 PTAR1 PRUNE2 CTAG2 RP11-406H23.5 KB-226F1.4 C5orf34 MTPN SENP1 GBE1
GPRIN1 MAPKAPK2 ZNF473 RBM27 EYA4 H2BP1 CAP1 EXT2 MASTL MAGEA2B TXLNG ZNF800 RP4-814D15.1 RPS20P15 DKK1 PTGFR TOP3A RP1 FAT1 DIPK2A VPS18 ADM HNRNPA1P68 RP11-601H16.1 MPP3
TGIF2-RAB5IF CLIP2 SCML1 GPC6 SIRT1 VAC14 PDHA1P1 RAD17P2 FGF5 TMPRSS15 PVR KRT12 DCBLD2 GLIPR1 AC012497.2 IQCJ-SCHIP1 FUBP1 RP11-680G24.4 NFYAP1 PPP2R2A EZH2 RP11-529K1.3 RPL18AP3 UHRF2 ZNF654
MTND4P32 ZNF35 RP3-468K18.6 CCNT1 H3C3 ABHD5 TENT5A CTD-2540L5.9 TP53TG5 LRRC8E MAGEA6 SOCS4 WDR47 PWWP2A PATL1 TMPRSS11F ZC3H12A COLEC10 MRPS18BP2 SQSTM1 AKR7A2P1 GPNMB ZNF335 HMGB1P14
